platelet activating factor receptor activity
Bos taurus, Gene Ontology annotations

Combining with platelet activating factor to initiate a change in cell activity.

Identifier: GO:0004992
Synonyms: PAF receptor activity
Parent terms: is a G protein-coupled receptor activity
Aspect: molecular function
Evidence codes: IEA electronic annotation

Genes annotated directly (1):
- PTAFR (platelet activating factor receptor): enables, IEA
